Organism: Homo sapiens
Source: CellMarker 2.0
Tissue: Skin
Condition: normal

Marker genes (12):
- APOD (apolipoprotein D): experiment (PMID 34707088)
- ATP1B1 (ATPase Na+/K+ transporting subunit beta 1): experiment (PMID 34707088)
- cKit: review (PMID 35235792)
- DCT (dopachrome tautomerase): reported as TYRP2; experiment (PMID 33238152, 34912121, 35192691); review (PMID 35235792)
- MITF (melanocyte inducing transcription factor): experiment (PMID 31097717); review (PMID 35235792)
- MLANA (melan-A): experiment (PMID 31110316, 32035984, 33053333, 34707088, 35192691)
- MMP12 (matrix metallopeptidase 12): reported as ME; experiment (PMID 33238152)
- PHLDA1 (pleckstrin homology like domain family A member 1): experiment (PMID 34707088)
- PMEL (premelanosome protein): reported as HMB45; experiment (PMID 31097717, 32344053, 34912121); review (PMID 35235792)
- TRP-1: review (PMID 35235792)
- TYR (tyrosinase): experiment (PMID 33238152)
- TYRP1 (tyrosinase related protein 1): experiment (PMID 35192691)

Cell type: Melanocyte, Skin
Cell Ontology: CL:0000148
Papers: Single-cell transcriptome analysis of human skin identifies novel fibroblast subpopulation and enrichment of immune subsets in atopic dermatitis. The Journal of allergy and clinical immunology 2020 (PMID 32035984) | Innate lymphocyte-induced CXCR3B-mediated melanocyte apoptosis is a potential initiator of T-cell autoreactivity in vitiligo. Nature communications 2019 (PMID 31097717) | Tubular cell and keratinocyte single-cell transcriptomics applied to lupus nephritis reveal type I IFN and fibrosis relevant pathways. Nature immunology 2019 (PMID 31110316) | Single-cell transcriptomics combined with interstitial fluid proteomics defines cell type-specific immune regulation in atopic dermatitis. The Journal of allergy and clinical immunology 2020 (PMID 32344053) | Second-Strand Synthesis-Based Massively Parallel scRNA-Seq Reveals Cellular States and Molecular Features of Human Inflammatory Skin Pathologies. Immunity 2020 (PMID 33053333) | A Single-Cell Transcriptomic Atlas of Human Skin Aging. Developmental cell 2020 (PMID 33238152) | Inhibition of keratinocyte ferroptosis suppresses psoriatic inflammation. Cell death & disease 2021 (PMID 34707088) | Anatomically distinct fibroblast subsets determine skin autoimmune patterns. Nature 2021 (PMID 34912121)
